# NONHSAG026751

Organism: Homo sapiens
Source: miEAA, NPInter mature

microRNAs (6):
- hsa-miR-204-3p
- hsa-miR-211-3p
- hsa-miR-346
- hsa-miR-6866-3p
- hsa-miR-744-3p
- hsa-miR-874-3p
